Phenotype: Frontolimbic dementia
Species: Homo sapiens
Database: Human Phenotype Ontology gene annotations
Identifier: HP:0002439
Parent terms: is a Dementia

Genes with this phenotype in their diseases (1):
- MAPT (microtubule associated protein tau): supranuclear palsy, progressive, 1 (OMIM:601104)
